# quinol-cytochrome-c reductase activity

Organism: Drosophila melanogaster
Source: Gene Ontology annotations
Aspect: molecular function
Evidence codes: IBA biological aspect of ancestor; IEA electronic annotation; ISS sequence or structural similarity; NAS non-traceable author statement

Enables the transfer of a solute or solutes from one side of a membrane to the other according to the reaction: a quinol + 2 Fe(III)-cytochrome c = a quinone + 2 Fe(II)-cytochrome c + 2 H+(out).

Genes annotated directly (4):
- Cyt-c1 (Cytochrome c1): enables, ISS; IBA
- mt:Cyt-b (mitochondrial Cytochrome b): contributes to, IBA | enables, IEA
- RFeSP (Rieske iron-sulfur protein): enables, IEA; ISS
- Cyt-c1L (Cytochrome c1-like): enables, ISS; IBA

Complexes and other annotated entities (2):
- Mitochondrial respiratory chain complex III: enables, NAS PMID:15693940
- Mitochondrial respiratory chain complex III, testis-specific variant: enables, NAS PMID:15693940

Identifier: GO:0008121
Parent terms: is a electron transfer activity; is a proton transmembrane transporter activity; is a oxidoreduction-driven active transmembrane transporter activity; is a oxidoreductase activity, acting on diphenols and related substances as donors; is a active monoatomic ion transmembrane transporter activity
